Set: GOBP_BONE_RESORPTION
Species: Mus musculus
Database: MSigDB 2026.2.Mm, GO biological process
Description: bone resorption
Exact source: GO:0045453

Members (88):
Rac1, Ncdn, Ihh, Ptk2b, Cd38, Ahsg, Nf1, Oscar, Ctnnb1, Fshr, Tnfsf11, Gpr55, Prkca, Cartpt, Rab7, Cyp19a1, Snx10, Ceacam1, Pdk4, Traf6, Syk, Ctss, Tmem119, Hamp, Spp1,
Fcgr4, Ctsk, Csk, Lrrk1, Itgb1, Rab3d, Def8, Iapp, Gm28040, Csf1r, Gusb, Hnf1a, Itgav, Prkaca, Tnfrsf11b, Tnfrsf11a, Tns3, Rac2, Il20ra, Ubash3b, Dusp18, Acp5, Slc4a2, Il7, Lrp6,
Idua, Car2, Gpr137b, Ptger4, Calca, Vegfa, Dlk1, Gpr137, Fshb, Tmem64, Bbln, Pth1r, Il6, Plekhm1, Arap1, Ext1, Adrb2, Src, Ltbp3, Egfr, Enpp1, Pth, Kiss1r, Mc4r, Siglec15,
Dcstamp, Rufy4, Inpp5d, S1pr1, Tcirg1, Cbl, Itgb3, Nox4, Tpp1, P2rx7, Cldn18, Ccdc154, Adam8
